GO term: positive regulation of G0 to G1 transition
Species: Mus musculus
Database: Gene Ontology annotations
Description: A cell cycle process that activates or increases the rate or extent of the transition from the G0 quiescent state to the G1 phase.
Identifier: GO:0070318
Parent terms: is a regulation of G0 to G1 transition; is a positive regulation of cell cycle process
Regulates: positively regulates G0 to G1 transition
Aspect: biological process
Evidence codes: IDA direct assay; IEA electronic annotation; IMP mutant phenotype; ISO sequence orthology

Genes annotated directly (4):
- Med1 (mediator complex subunit 1): acts upstream of or within, IMP (positively regulates G0 to G1 transition) PMID:17438330
- Rrm1 (ribonucleotide reductase M1): involved in, IDA PMID:11517226; IEA; ISO
- Rrm2b (ribonucleotide reductase M2 B (TP53 inducible)): involved in, IDA PMID:11517226; IEA; ISO
- Sox15 (SRY (sex determining region Y)-box 15): involved in, IMP PMID:17363903

Genes annotated directly: involved in, ISO (4):
- Kcnn4 (potassium intermediate/small conductance calcium-activated channel, subfamily N, member 4)
- Ccn2 (cellular communication network factor 2)
- Rhno1 (RAD9-HUS1-RAD1 interacting nuclear orphan 1)
- Orc1 (origin recognition complex, subunit 1)

Complexes and other annotated entities (1):
- Ribonucleoside-diphosphate reductase RR1 complex, RRM2B variant: involved in, IDA PMID:11517226
